Disease: mitochondrial DNA depletion syndrome 12a
Species: Homo sapiens
Database: Alliance of Genome Resources disease annotations
Description: A mitochondrial DNA depletion syndrome that is characterized by severe hypotonia due to mitochondrial dysfunction apparent at birth and has material basis in autosomal dominant inheritance of heterozygous mutation in the solute carrier family 25 member 4 gene on chromosome 4q35.
Identifier: DOID:0080130
Synonyms: autosomal dominant mitochondrial DNA depletion syndrome-12A; mitochondrial DNA depletion syndrome 12 (cardiomyopathic type); mitochondrial DNA depletion syndrome 12A (cardiomyopathic type) AD; mitochondrial DNA depletion syndrome 12A (cardiomyopathic type), autosomal dominant; MTDPS12A
Parent terms: is a cardiomyopathy; is a autosomal dominant disease; is a mitochondrial DNA depletion syndrome; is a mitochondrial myopathy
Evidence codes: IAGP association of genotype and phenotype

Associated genes (1):
- SLC25A4 (solute carrier family 25 member 4): implicated, IAGP
